Organism: Rattus norvegicus
Source: Gene Ontology annotations
Aspect: molecular function
Evidence codes: IEA electronic annotation; ISO sequence orthology

Genes annotated directly (2):
- Mllt3 (MLLT3, super elongation complex subunit): enables, IEA; ISO
- Yeats4 (YEATS domain containing 4): enables, ISO

GO term: histone H3K18ac reader activity
A histone reader that recognizes a histone H3 acetylated at lysine 18.
Identifier: GO:0140044
Parent terms: is a histone H3 reader activity
